Organism: Mus musculus
Source: miEAA, miRBase Pubmed precursor

microRNAs (20):
- mmu-mir-1231
- mmu-mir-299b
- mmu-mir-3073b
- mmu-mir-344h-1
- mmu-mir-344h-2
- mmu-mir-3544
- mmu-mir-5615-1
- mmu-mir-5615-2
- mmu-mir-5616
- mmu-mir-5617
- mmu-mir-5618
- mmu-mir-5619
- mmu-mir-5620
- mmu-mir-5621
- mmu-mir-5622
- mmu-mir-5623
- mmu-mir-5624
- mmu-mir-5625
- mmu-mir-5626
- mmu-mir-5627

microRNA set: 21911355
